# histone H3R17 methyltransferase activity

Organism: Danio rerio
Source: Gene Ontology annotations
Aspect: molecular function
Evidence codes: IBA biological aspect of ancestor; ISS sequence or structural similarity

Catalysis of the reaction: S-adenosyl-L-methionine + (histone H3)-arginine (position 17) = S-adenosyl-L-homocysteine + (histone H3)-N-methyl-arginine (position 17). This reaction is the addition of a methyl group to the arginine residue at position 17 of histone H3.

Genes annotated directly (2):
- carm1 (coactivator associated arginine methyltransferase 1): enables, ISS
- mettl23 (methyltransferase 23, arginine): enables, IBA

Identifier: GO:0035642
Synonyms: histone methylase activity (H3-R17 specific); histone methyltransferase activity (H3-R17 specific); histone-arginine N-methyltransferase activity (H3-R17 specific); histone-H3R17 methyltransferase activity
Parent terms: is a protein-arginine N-methyltransferase activity; is a histone H3 methyltransferase activity
